dose
Homo sapiens, Harmonizome dataset GeneRIF Biological Term Annotations

The total quantity or strength of a substance administered at one time. (Experimental Factor Ontology, EFO_0000428)

Set type: biological term
Association: gene-biological term associations from literature-supported statements describing functions of genes
Measurement: association by literature curation

Genes (270):
IL12B PROKR2 SUV39H1 S100A9 GH1 HTR1A GP1BA SNAI2 CEBPB CYP3A4 GLA CA9 BCHE CYP1A2 POLR1G ADIPOQ ELANE EPO TERT HLA-DQB1 SHC3 ETV6 HGF NOS2 PRDM1
CCL2 JAK1 GADD45A JAK2 MMP9 VEGFA HRAS GJA1 UGT1A1 TP53 DPYD IGF1 CLCN1 SCG2 LEPR CA12 XRCC1 BMP7 ANGPT1 CRP GSTT1 MAP2K1 MS4A1 NRP1 NR1I2
IL10 MAP2K5 FTO HDAC2 SERPINE1 PRKG1 ESR1 CDK9 GNB1L PTS IL6 BCL2 PGF DCK IL13 BCR BRAF TLR9 CPT1A MUC5AC ACE CYP2C19 GSTO1 IFNAR1 CCR5
AVP BDNF SELP CYP4F2 CCL5 ITPA EGFR CXCL8 RUNX1 NRAS CAV1 BIRC5 GLRA1 CCL3L1 KIT KISS1 LGALS1 TEK ERBB2 TLR4 MCL1 BAX MAPK7 MTOR HNF4A
IL1A HMGB1 CRHR2 BCL6 PAX8 MET FLT3LG BCL2L1 PIAS1 FABP2 CYP2D6 IMPDH2 COMT KDR POLG PQBP1 FUS CYP1B1 NR3C2 CR1 HIF1A OPRM1 ICAM1 GHRL ADORA2A
NAT2 F10 SCGB1A1 DRD1 MMP2 ALK GSTM1 SLC5A2 TYMS EGF IGHE CYP2A6 HSD11B2 STAT3 HERC5 IL4R IL17A MIR125B1 CAPN2 CEACAM5 CDA PCNA NQO1 CNTF SLC6A4
PLA2G2A CCND1 ADH1C GGCX AIRE GIP MICA PPARG LACRT NFKB1 IFNG FHIT CGA CCL11 MMP3 MIR122 TNF RPS6KA3 LGALS8 NR3C1 VKORC1 CYP2C9 GSTP1 ABL1 PIK3CG
GCK CYBA MECOM CSF3 SERPING1 CXCL12 AKT1 PRL MKI67 NTRK1 DRD2 MEF2A NOS3 CTSB TPMT CXCR4 P2RY12 ADRB2 XRCC3 PTGS2 TLR2 TYK2 PROKR1 SFTPA1 IL12A
GAST SBDS CTSL ADM RPS6KB1 NOD2 CYP3A5 FLT4 GATA4 CYP2C8 APP MTHFR PF4 CSF2 ACHE ALDH2 EPHX1 MLH1 PIK3CA DRD4 CD34 CSK JUN IL22 BMP2
DTYMK DEK CDKN2A IL23A ADRB1 FOXP3 MIR95 PDGFRA ABCA1 S100A8 MUC5B POLH PTGDR2 MTHFD1 PCBP2 MSH2 COL18A1 GHR VASP MIR328 SLC19A1 CDKN1A ITGB3 MAP2K2 HLA-G
PPARGC1A DHFR BAD UGT2B7 IL1B NOTCH1 MECP2 TMED5 VKORC1L1 PDGFRB LEP TNFSF10 SLCO1B1 PTEN APOE S100A12 IFNL3 ADORA1 NOTCH4 ABCB1
